Organism: Xenopus laevis
Source: Gene Ontology annotations
Aspect: biological process
Evidence codes: ISS sequence or structural similarity

Genes annotated directly (1):
- loxl2.L (lysyl oxidase like 2 L homeolog): acts upstream of or within, ISS

GO term: response to copper ion
Any process that results in a change in state or activity of a cell or an organism (in terms of movement, secretion, enzyme production, gene expression, etc.) as a result of a copper ion stimulus.
Identifier: GO:0046688
Synonyms: response to copper
Parent terms: is a response to metal ion
